# negative regulation of egg-laying behavior

Organism: Arabidopsis thaliana
Source: Gene Ontology annotations
Aspect: biological process
Evidence codes: IMP mutant phenotype

Any process that stops, prevents or reduces the frequency, rate or extent of oviposition.

Genes annotated directly (1):
- CYP82G1 (cytochrome P450, family 82, subfamily G, polypeptide 1): involved in, IMP PMID:26699853

Identifier: GO:1901045
Synonyms: down regulation of oviposition; down-regulation of oviposition; downregulation of oviposition; negative regulation of oviposition
Parent terms: is a regulation of egg-laying behavior; is a negative regulation of behavior; is a negative regulation of reproductive process
Regulates: negatively regulates egg-laying behavior
